Magnetococcus marinus MC-1: curated Gene Ontology annotations
Source: UniProt-GOA
Evidence codes: IDA direct assay; IMP mutant phenotype; IPI physical interaction

magnetosome membrane (cellular component, GO:0110146)
- mamC (Magnetosome protein MamC): located in, IDA PMID:24760293

protein-DNA complex (cellular component, GO:0032993)
- lexA (LexA repressor): part of, IMP PMID:12867456

identical protein binding (molecular function, GO:0042802)
- Mmc1_2254 (PDZ/DHR/GLGF domain protein): enables, IPI with UniProtKB:A0L9W2 PMID:24097349

sequence-specific DNA binding (molecular function, GO:0043565)
- lexA: enables, IMP PMID:12867456
